Organism: Homo sapiens
Source: ChEA3, Enrichr query co-occurrence library
Content: the 300 genes that most often appear with the factor in gene lists submitted for enrichment analysis

Co-occurring genes (297):
NCOA3, JUN, MYC, NR3C1, STAT1, FOS, HIF1A, EGR1, STAT3, EP300, BCL2, BHLHE40, ETS1, SMAD3, PTEN, CDKN1A, TP53, FOXO3, GSK3B, CREBBP, SP1, SMAD4, CCND1, PIK3R1, MAPK1,
TCF7L2, NFKB1, MBNL1, TRAF3, SP3, HNRNPU, PDPK1, PIK3CA, ZNF148, EPRS1, YY1, NFE2L2, CDKN1B, SMAD2, MTF2, TGFBR2, EGFR, CTNNB1, FYN, ROCK2, RUNX1, GDNF, MDM2, YWHAZ, HSPA8,
RB1, KDM5B, CDK6, XPO1, NFIB, DDIT4, GNAS, ESR1, PARP1, CXCR4, HSP90AA1, VEGFA, SRC, BMPR2, NCOA2, PXDN, AKT1, CSNK1A1, PKN1, APP, HOOK2, SIRT1, KLF6, NRIP1, BCLAF1,
TBL1XR1, CFLAR, NFAT5, IGF1R, CCND2, NFKBIA, EFNA2, POLR1B, CD44, MEF2A, CHD9, MAPK8, ATM, FOXP1, PTK2, GNPDA1, RASA1, PPARG, ZMYM2, KAT6A, LCOR, DDR2, AKT3, MYB, ABL1,
DMTF1, MAP4K4, MAX, TNRC6B, RELA, DUSP6, BRCA1, NCOR1, FOXO1, CTDSP2, BCL6, PAFAH1B1, MEF2C, MAT2A, HSPA4, HDAC2, MAPK14, NOTCH1, ACTB, CRK, NIPBL, ZEB2, ITGB1, POU2F1, MATR3,
PPP1R12A, PRNP, JUND, AHR, HHAT, HNRNPA2B1, SMARCA4, GLS2, KRAS, GATD3, ZEB1, TCF12, NCOA1, SF3B1, CUL3, COLEC11, AURKB, KLF4, LPP, KMT2A, EZH2, CLOCK, MAP3K1, SOS1, MSH6,
BTG1, JARID2, SIN3A, PRKCA, CCNT2, RGS2, TOP1, POLR1G, CEBPD, ARID5B, RORA, VIM, CEBPB, TAOK1, KLF7, ARID1A, CEBPA, NUCKS1, TNPO1, CLIC4, ADAM10, DNMT1, TGFBR1, SRSF1, KAT6B,
CBX5, ATRX, DDX3X, TXNIP, SUZ12, MCL1, CALM1, EIF5, SOX4, NFIA, PHIP, DUSP12, LRRFIP1, FEM1C, PCMTD1, PIGU, SMARCA2, GADD45A, REL, NUFIP2, BAZ2B, MACF1, RBPJ, BPTF, TCF7L1,
SLC38A2, REST, FBXW7, ATXN1, ERBIN, BTG2, NF1, BBX, CHD1, CAB39, CHEK2, ATF3, TRIP12, SMC4, UBC, CDK4, HOOK3, PUM2, CBLB, TRIM33, KMT2C, PTPRC, RICTOR, LRIG1, WNK1,
ARID4B, IL6ST, TOP2B, PTPN1, HMGB1, FN1, JAK1, E2F3, ROCK1, CHD6, HMGA2, SPEN, IRF1, DNMT3A, DICER1, HNRNPD, BCL2L11, NFATC3, HDAC4, IQGAP1, ARHGAP5, PBX1, UBE2D3, STAG2, NCOR2,
CLTC, MARCKS, ID2, DHX15, HDAC1, PTPN11, DDX5, ZFP36L1, ELOVL6, RXRA, KAT2B, APC, ELK4, HMGCR, SHC1, XIAP, OSBPL8, CDK2, MED13, SOX2, FUBP1, INSL6, CCNA2, CAT, HSPD1,
PTGS2, TIA1, MYH9, SATB1, ATF6, ATP1B1, FOSL2, MAPK9, AFF4, PLPPR3, FHL2, IRS1, SRCAP, EIF4A2, THBS1, IKBKB, ATP2B1, ARID2, JMJD1C, PKN2, NRAS, ZNF638

Transcription factor: CREB1 (cAMP responsive element binding protein 1)
